Organism: Rattus norvegicus
Source: Alliance of Genome Resources disease annotations
Evidence codes: IEA electronic annotation

Associated genes (1):
- Drc4 (dynein regulatory complex subunit 4): implicated via orthology, IEA based on DRC4 (Hsa), Drc4 (Mmu)

Disease: primary ciliary dyskinesia 33
A primary ciliary dyskinesia that is characterized by autosomal recessive inheritance with recurrent upper and lower respiratory infections and has material basis in homozygous mutation in the GAS8 gene on chromosome 16q24.
Identifier: DOID:0110619
Synonyms: CILD33; CILIARY DYSKINESIA, PRIMARY, 33, WITHOUT SITUS INVERSUS; GAS8-RELATED DISORDER
Parent terms: is a primary ciliary dyskinesia
